# 4-hydroxy-tetrahydrodipicolinate synthase activity

Organism: Arabidopsis thaliana
Source: Gene Ontology annotations
Aspect: molecular function
Evidence codes: IBA biological aspect of ancestor; IDA direct assay; IEA electronic annotation; IMP mutant phenotype

Catalysis of the reaction: L-aspartate 4-semialdehyde + pyruvate = (2S,4S)-4-hydroxy-2,3,4,5-tetrahydrodipicolinate + H2O + H+.

Genes annotated directly (2):
- DHDPS2 (dihydrodipicolinate synthase): enables, IMP PMID:11069709; IDA PMID:22792278; IEA; IBA
- DHDPS1 (dihydrodipicolinate synthase 1): enables, IDA PMID:10758475; IEA; IBA

Identifier: GO:0008840
Synonyms: dihydrodipicolinate synthase activity
Parent terms: is a amine-lyase activity
